Organism: Homo sapiens
Source: Harmonizome dataset GDSC Cell Line Gene Expression Profiles
Set type: cell line
Association: gene-cell line associations by differential expression of gene across cell lines
Measurement: gene expression by microarray

High expression (179):
PLA2G6 PACSIN2 ARHGEF2 BIN3 KAT2B CSNK2A1 HPS5 BEST1 HMG20A MUC7 MECP2 KLF9 IL24 CTNNB1 MAFF INPP5F ASPA GLB1L VGF TSPAN14 STXBP1 IFT81 NEK9 MMACHC ST8SIA1
VPS33B GON4L ADCY1 SPRR2B SSH1 PTPN11 CADM4 BBS4 LYST GORASP1 EDA2R RAB5B SLC23A2 TYR MELTF ECM1 DAAM2 SH3TC2 OCA2 PLXNB3 TRPM8 R3HDM2 PDZRN4 PIK3R4 PSMB4
RSAD1 STX16 CIT TKTL1 MXI1 MARS1 ATOX1 FASTKD5 PIR ERCC3 RRN3 CLCN3 QDPR CDK2 FYCO1 MTX1 ARNT2 RCAN1 PANK3 ST3GAL4 NSUN3 SNRPN MAP3K1 TNFRSF14 IL12RB2
SNU13 SFSWAP SDC3 ETV4 VPS13D PYGB ACSBG1 FBXO7 SNRPB2 TF ATP1A1 DUSP10 RBM6 TRIM2 RLBP1 POLG2 PTPRA KCNN4 SLC25A36 CAMTA2 DFFA NCK2 SLC2A3P1 GIT2 DCT
PEX19 TARS2 EEF1G AMT ZNF280D GRIP2 ATP5F1B MOSPD2 TSFM EIF2B1 PMEL OXSM CD200 MIA PLOD3 FKBP1A UBE2Q1 PFKFB4 BCL2L13 CSPG4 ANKRD17 FUCA1 SERPINA3 S100A1 DLGAP4
MAN2C1 RARA CDC42SE1 TRAK2 MAGEC1 SIRPA IL1RAPL1 SORBS1 CLMN SEMA4F VWA5A SPRED2 BECN1 NDUFS1 SNX1 UCN PARN IGF1R SNCA ZKSCAN1 AGK SLC31A1 VPS16 GPR143 NR4A2
SOX10 CA14 PGAP6 VPS45 NES WBP2 ETFDH G3BP1 SNX10 ALG12 TAP2 SCUBE2 TBC1D5 HMGXB4 MMP14 GREB1 CDH19 CLK2 TSG101 FEM1B PLP1 CRELD1 TRPM1 SPRY4 ACO2
CYP27A1 SH3TC1 QPCT TSC2

Low expression (198):
SPG11, ASNS, PPP2R1B, HMGB3, KCTD20, PECAM1, GTF2E2, SRP19, MCUB, RARB, SQOR, SOX30, ALCAM, U2AF1, TP63, B2M, MYL6, HSPA1L, HDHD3, FKBP3, BUB3, PTMA, CRH, TBX1, PPP4R1,
CD300A, FER1L4, SARAF, NEUROD6, ABRAXAS2, ECHS1, PIN4, TMPRSS3, ING2, SIX2, ANKRD12, NNAT, CEP192, FSCN1, LMNB2, PPP1R12A, FNBP1L, PTH2R, SLC38A1, RBBP6, WTAP, UROS, GATM, H2AC11, CD207,
CILP, DZIP1, RABIF, PPP1R14D, PAX4, TPR, LSM1, USP14, ATG12, THOC2, EIF5B, MCTP2, ZNF675, SLCO2B1, NSD3, LDLR, ST6GAL1, SLC27A5, EEA1, LRRC8E, SNX7, HMGN1, JMJD4, FCGRT, DNTTIP2,
PLA2G7, NDC80, EDAR, BCCIP, ACOT11, ENPP4, MRPL44, RGS11, TIMM17A, LSG1, MMP11, BMP15, CCR9, WNT3, DENND2A, FNTA, VEZT, EDNRA, COL1A1, PPIG, NPPB, CXCL12, SUMO4, ITGA2B, EHD3,
MID1IP1, GNAT3, DNAJC2, CD36, CAPG, CAPN6, MED25, HYAL3, PGC, THOC1, UGT2A1, IL4R, SSNA1, CACNB1, PDE7B, ASCL1, H4C7, NECAB2, ZNF467, TAS2R16, SNRPF, RAB8A, CD177, MRPL11, MPZL2,
SRP72, TUBA4A, HRH1, ALOXE3, LSM4, MKI67, TRIM15, TSHB, MGLL, TLX1, IKZF5, EPS8L3, ATF1, CCDC57, HAL, YWHAQ, ERLIN2, TSNAXIP1, NFYB, CSPP1, ADGRV1, SEC61B, PRAMEF5, GPR18, OPCML,
PSMD1, NPR3, OR3A3, SLC4A8, MAP3K4, ZBTB7C, RALBP1, UTRN, UBE2A, SLC9D1, TFRC, B3GALNT1, CDC50B, UBA6, NMBR, TMED7, TOR3A, MX1, CCL25, NR0B2, KLK10, CACNG4, NET1, VSIG4, ALDH3B1,
ARL6IP1, PDCD2, KTN1, FABP4, ANK1, IL25, FZR1, H4C4, PAK2, UCHL3, PHKA1, POSTN, AADAC, IDE, VDAC3, PDLIM4, ZNF177, RPA3, SNRPC, TREM1, KCTD17, LYZL6, USP1

Set: HMV-II
A immortal human cell line cell that has the characteristics: Melanin producing. Originated from the same site of HMV-I. (Cell Line Ontology, CLO_0050086)
